# Leukemia_Kiiveri08_100genes_T-ALLParallel

Organism: Homo sapiens
Source: GeneSigDB
Tissue: Leukemia
Study organism: Human
Platform: affy_U133A
Source paper: PMID 18410693, TableS131

Table S13 Top 100 chi-square probe sets selected for T-ALLÿin parallel format

Genes (70):
- AE000661.11
- BCL11B (BCL11 transcription factor B)
- BIN2 (bridging integrator 2)
- BLNK (B cell linker)
- BTK (Bruton tyrosine kinase)
- CD19 (CD19 molecule)
- CD24P4 (CD24 molecule pseudogene 4)
- CD3D (CD3 delta subunit of T-cell receptor complex)
- CD3E (CD3 epsilon subunit of T-cell receptor complex)
- CD47 (CD47 molecule)
- CD7 (CD7 molecule)
- CD74 (CD74 molecule)
- CD79A (CD79a molecule)
- CD79B (CD79b molecule)
- CDK9 (cyclin dependent kinase 9)
- CSRP2 (cysteine and glycine rich protein 2)
- EBF1 (EBF transcription factor 1)
- FXYD2 (FXYD domain containing ion transport regulator 2)
- GNAQ (G protein subunit alpha q)
- HLA-DMA (major histocompatibility complex, class II, DM alpha)
- HLA-DMB (major histocompatibility complex, class II, DM beta)
- HLA-DPA1 (major histocompatibility complex, class II, DP alpha 1)
- HLA-DPB1 (major histocompatibility complex, class II, DP beta 1)
- HLA-DRA (major histocompatibility complex, class II, DR alpha)
- HLA-DRB1 (major histocompatibility complex, class II, DR beta 1)
- HLA-DRB4 (major histocompatibility complex, class II, DR beta 4)
- HLA-DRB5 (major histocompatibility complex, class II, DR beta 5)
- HMGCR (3-hydroxy-3-methylglutaryl-CoA reductase)
- HMGCS1 (3-hydroxy-3-methylglutaryl-CoA synthase 1)
- IGHM (immunoglobulin heavy constant mu)
- IL23A (interleukin 23 subunit alpha)
- INPP5D (inositol polyphosphate-5-phosphatase D)
- INSR (insulin receptor)
- KCTD1 (potassium channel tetramerization domain containing 1)
- LAT (linker for activation of T cells)
- LCK (LCK proto-oncogene, Src family tyrosine kinase)
- LRRC8C (leucine rich repeat containing 8 VRAC subunit C)
- MAL (mal, T cell differentiation protein (MAL blood group))
- MEF2C (myocyte enhancer factor 2C)
- NBR1 (NBR1 autophagy cargo receptor)
- NHERF1 (NHERF family PDZ scaffold protein 1)
- NUCB2 (nucleobindin 2)
- OCIAD2 (OCIA domain containing 2)
- PAX5 (paired box 5)
- PIK3AP1 (phosphoinositide-3-kinase adaptor protein 1)
- PLCG2 (phospholipase C gamma 2)
- POU2AF1 (POU class 2 homeobox associating factor 1)
- PRKCQ (protein kinase C theta)
- PTPN7 (protein tyrosine phosphatase non-receptor type 7)
- RAB32 (RAB32, member RAS oncogene family)
- REEP5 (receptor accessory protein 5)
- SELENOW (selenoprotein W)
- SH2D1A (SH2 domain containing 1A)
- SLC60A2 (solute carrier family 60 member 2)
- SLIT1 (slit guidance ligand 1)
- SNX2 (sorting nexin 2)
- SYNE3 (spectrin repeat containing nuclear envelope family member 3)
- SYVN1 (synoviolin 1)
- TCF7 (transcription factor 7)
- TCL1A (TCL1 family AKT coactivator A)
- TESPA1 (thymocyte expressed, positive selection associated 1)
- TFDP2 (transcription factor Dp-2)
- TRAK1 (trafficking kinesin protein 1)
- TRAT1 (T cell receptor associated transmembrane adaptor 1)
- TRBC2 (T cell receptor beta constant 2)
- TSPAN14 (tetraspanin 14)
- UBASH3A (ubiquitin associated and SH3 domain containing A)
- USP20 (ubiquitin specific peptidase 20)
- VPREB3 (V-set pre-B cell surrogate light chain 3)
- WASHC4 (WASH complex subunit 4)
